Organism: Homo sapiens
Source: Harmonizome dataset Pathway Commons Protein-Protein Interactions
Set type: interacting protein
Association: protein-protein associations from low-throughput or high-throughput protein-protein interaction data
Measurement: association by data aggregation

Genes (495):
ABCA1, ABCA9, ABCB1, ABRA, ACACA, ACACB, ACTB, ACTC1, ADAMTS20, ADNP, AGK, AGL, AGPAT1, AHNAK, AHNAK2, AIFM2, AJAP1, AKT1, AKT2, ALK, ALPK3, AMOT, ANLN, AP4B1, APBB1,
APP, ARFGAP1, ARG1, ARHGAP9, ARID4B, ARID5B, ARRB1, ARRB2, ATM, ATP5F1C, ATP5PO, ATP6V1D, BAHCC1, BAIAP2L1, BICRA, BID, BPTF, BRD10, BRWD1, BUB1, C4A, CACNA1G, CALCOCO2, CALD1, CASP8,
CAVIN3, CBFB, CCM2L, CDC25A, CDC26, CDC42EP1, CDK13, CDK5RAP2, CDKN1A, CDV3, CENPF, CENPV, CEP170, CEP170B, CEP55, CFAP91, CFL1, CHAF1B, CIB1, CKAP4, CLEC11A, CLSTN1, CNOT11, CNOT4, CNTN5,
CPSF2, CREBBP, CROCC, CRYAB, CSF1, CSMD2, CTBP1, CTR9, CYBA, CYP2U1, DAB2IP, DACT1, DAXX, DDX24, DDX47, DDX51, DENND3, DENND6B, DFFA, DGKZ, DHX58, DIP2B, DIRAS2, DMD, DNAH1,
DNAH8, DNAJB12, DNM1, DPM1, DUSP15, DUSP19, DYNC1LI1, DYNLRB1, DYRK1A, EHHADH, EIF2AK2, EIF4B, ELFN1, EP300, EP400, EPC1, EPHA1, EPHB3, ERBIN, ERN1, ERP44, ETV3, ETV6, EXOSC1, FADD,
FAF1, FAF2, FAM117B, FANCI, FANCM, FAS, FASLG, FASTKD1, FERMT3, FLCN, FLNA, FN1, FN3K, FNIP1, FOSL2, FOXC2, FRMD6, FRMPD4, FZD10, FZR1, GABRR1, GADD45B, GAK, GEMIN5, GFAP,
GFPT1, GLRX, GNA12, GNA13, GPR158, GSK3B, GSTM1, GSTP1, GTF3C4, GYG1, GYS1, H1-1, H2AC4, H2AZ1, H2BC14, H3-3A, HADHB, HCFC2, HIRA, HK1, HNRNPC, HOXA10, HOXB5, HSD17B4, HSP90AA1,
HSP90AB1, HSPA1B, HSPA4, HSPA8, HSPB1, IGF1R, IGF2BP2, IL16, IL1B, IMMT, INSL6, INSM1, IRF7, IRS4, ITGAL, ITK, ITPR3, JAK1, JAK2, JAK3, JUN, KALRN, KANK2, KARS1, KCNG3,
KIAA0319, KIF12, KIF20B, KLF10, KMT2A, KRT18, KRT74, LBX2, LCN12, LGALS1, LGALS7B, LIMS1, LMNB1, LOX, LRP1B, LTA, LTB, LUZP1, MADD, MAGEB10, MAGI1, MAP1A, MAP2K3, MAP2K4, MAP2K6,
MAP2K7, MAP3K1, MAP3K14, MAP3K15, MAP3K2, MAP3K3, MAP3K6, MAP3K7, MAP4K2, MAP4K3, MAP4K4, MAP7D1, MAPK14, MAPK8, MAPK8IP3, MARK1, MAST3, MAST4, MATN4, MAX, MBP, MCF2L2, MCM4, MCRS1, MCTP2,
MED12L, MEP1B, MFHAS1, MIB1, MIDEAS, MINK1, MLF2, MRGBP, MRPL14, MRTFA, MTIF2, MTRF1, MUC3A, MUC5AC, MYC, MYLK, MYO18A, MYO1D, NAIP, NAV3, NCOR1, NCOR2, NEDD4, NEDD4L, NEFL,
NET1, NFIL3, NOMO2, NPC1L1, NPM1, NPR1, NPTX2, NRDC, NSF, NUP98, OBSCN, OPHN1, OTUD4, PADI2, PALD1, PARK7, PARS2, PCBP2, PDCD6, PDHA2, PDLIM4, PDLIM5, PDPK1, PDS5B, PDX1,
PFDN2, PGAM1, PGAM5, PGD, PHF20, PHF6, PIK3CG, PIK3R1, PIK3R2, PIM1, PITX2, PKM, PLA2G4A, PLCB2, PLCG1, PLEKHH1, PLOD2, PML, POLG, POLR3A, POP4, PPA2, PPIA, PPIP5K2, PPP2R3B,
PPP2R5E, PPP3R1, PPP5C, PREX2, PRG4, PRH2, PRKAA1, PRKAA2, PRKAB2, PRKAG1, PRKAG2, PRKAR1B, PRKDC, PRR11, PRRC2A, PSMA3, PSMC1, PSMC2, PSMC3, PSMC4, PSMC5, PSMD2, PTBP1, PTPN11, PTPRK,
QARS, QPCTL, RAB11FIP5, RAB35, RAC1, RAC2, RAD17, RAD50, RAF1, RAG1, RALGAPA1, RB1CC1, RBFA, RBFOX2, RBM10, RBM39, RFX7, RIMS2, RPL26L1, RPP30, RPRD2, RPS16, RPS2, RPS21, RPS27L,
RRM1, RRP1B, RUNX1, RUNX2, SACS, SAMD9L, SBNO2, SDF4, SDHA, SEC11C, SERPINH1, SETX, SFN, SGO2, SH3GL3, SH3PXD2A, SH3RF1, SHANK2, SHE, SIPA1L3, SLC25A10, SMARCA5, SMC1A, SMC6, SMN2,
SMTN, SMYD4, SNRPD2, SNRPF, SNX19, SOCS1, SOCS3, SOCS5, SPATA31H1, SPTAN1, SQOR, ST6GALNAC6, STAT3, STIM1, STIM2, STRAP, STUB1, STXBP1, SUCLG1, SUCLG2, SYNE1, TAF2, TBL2, TDG, TENM2,
TEX2, TMEM131L, TMPRSS11A, TNF, TNFAIP3, TNFRSF18, TNFRSF1A, TNIK, TNNT2, TNPO1, TNR, TNS2, TPD52L1, TPH1, TPP1, TRABD2A, TRADD, TRAF1, TRAF2, TRAF3, TRAF5, TRAF6, TRAK1, TRAP1, TRPM1,
TRRAP, TUBA4A, TUBB, TUBB3, TUBB6, TUFM, TULP3, TXN, UBA1, UBA52, UBASH3A, UBC, UBTF, UCHL1, ULK1, UNG, UQCRFS1, USP10, USP36, USP48, USP9X, WDFY3, WIPF1, XKRX, XYLT1,
YAF2, YWHAB, YWHAE, YWHAG, YWHAH, YWHAQ, YWHAZ, ZBTB18, ZBTB40, ZC3H18, ZC3H7B, ZFHX3, ZNF106, ZNF354B, ZNF541, ZNF586, ZNF622, ZNF703, ZNF740, ZZEF1

Gene set: MAP3K5
mitogen-activated protein kinase kinase kinase 5. Mitogen-activated protein kinase (MAPK) signaling cascades include MAPK or extracellular signal-regulated kinase (ERK), MAPK kinase (MKK or MEK), and MAPK kinase kinase (MAPKKK or MEKK). MAPKK kinase/MEKK phosphorylates and activates its downstream protein kinase, MAPK kinase/MEK, which in turn activates MAPK. The kinases of these signaling cascades are highly conserved, and homologs exist in yeast, Drosophila, and mammalian cells. MAPKKK5 contains 1,374 amino acids with all 11 kinase subdomains. Northern blot analysis shows that MAPKKK5 transcript is abundantly expressed in human heart and pancreas. The MAPKKK5 protein phosphorylates and activates MKK4 (aliases SERK1, MAPKK4) in vitro, and activates c-Jun N-terminal kinase (JNK)/stress-activated protein kinase (SAPK) during transient expression in COS and 293 cells; MAPKKK5 does not activate MAPK/ERK. [provided by RefSeq, Jul 2008] (NCBI Entrez Gene Database, 4217)
Link: http://www.ncbi.nlm.nih.gov/gene/4217
